Organism: Rattus norvegicus
Source: Rat Genome Database disease ontology annotations
Evidence codes: ISO sequence orthology

Genes annotated directly (1):
- Crybb3 (crystallin, beta B3): ISO from CTD; ISO from OMIM; ISO from ClinVar PMID:19182255

Disease: cataract 22 multiple types
A cataract that has material basis in heterozygous or homozygous mutation in the beta-B3 crystallin gene (CRYBB3) on chromosome 22q11.
Identifier: DOID:0110268
Synonyms: Cataract, Congenital Nuclear, Autosomal Recessive 2; CATCN2; CRYBB3-RELATED DISORDER; CTRCT22
Parent terms: is a autosomal dominant disease; is a autosomal recessive disease; is a cataract; is a Hereditary Eye Diseases
